Gene set: MP_INCOMPLETE_SOMITE_FORMATION
Species: Mus musculus
Database: MSigDB 2026.2.Mm, Mammalian Phenotype Ontology
Description: arrest of differentiation or patterning of the somites
Exact source: MP:0001689

Members (41):
- Gm42742
- Mgat1 (mannoside acetylglucosaminyltransferase 1)
- Ptpn11 (protein tyrosine phosphatase, non-receptor type 11)
- Ehmt1 (euchromatic histone methyltransferase 1)
- Cdh5 (cadherin 5)
- Brca1 (breast cancer 1, early onset)
- Vps26a (VPS26 retromer complex component A)
- Msgn1 (mesogenin 1)
- Mef2c (myocyte enhancer factor 2C)
- Hira (histone cell cycle regulator)
- Nkx2-5 (NK2 homeobox 5)
- Fn1 (fibronectin 1)
- Tal1 (T cell acute lymphocytic leukemia 1)
- Ep300 (E1A binding protein p300)
- Wasf2 (WASP family, member 2)
- Nrarp (Notch-regulated ankyrin repeat protein)
- Folr1 (folate receptor alpha)
- Hes7 (hes family bHLH transcription factor 7)
- Paxip1 (PAX interacting (with transcription-activation domain) protein 1)
- Nr2f2 (nuclear receptor subfamily 2, group F, member 2)
- Eng (endoglin)
- Ripply2 (ripply transcriptional repressor 2)
- Hif1a (hypoxia inducible factor 1, alpha subunit)
- Bcor (BCL6 interacting corepressor)
- Dll1 (delta like canonical Notch ligand 1)
- Tenm4 (teneurin transmembrane protein 4)
- Mib1 (MIB E3 ubiquitin protein ligase 1)
- Mecom (MDS1 and EVI1 complex locus)
- T (brachyury, T-box transcription factor T)
- Mesp2 (mesoderm posterior 2)
- Rrn3 (RRN3 RNA polymerase I transcription factor homolog (yeast))
- Wnt3a (WNT family member 3A)
- Hand2 (heart and neural crest derivatives expressed 2)
- Nr6a1 (nuclear receptor subfamily 6, group A, member 1)
- Itga5 (integrin alpha 5 (fibronectin receptor alpha))
- Lrp6 (low density lipoprotein receptor-related protein 6)
- Rad17 (RAD17 checkpoint clamp loader component)
- Supt20 (SPT20 SAGA complex component)
- Rbl2 (RB transcriptional corepressor like 2)
- Rasa1 (RAS p21 protein activator 1)
- Rev3l (REV3 like, DNA directed polymerase zeta catalytic subunit)
